sideroblastic anemia 1
Rattus norvegicus, Rat Genome Database disease ontology annotations

A sideoblastic anemia that is characterized by the presence of microcytic hypochromic anemia and iron overload, and has material basis in X-linked inheritance of mutation in the ALAS2 gene that enocdes aminolevulinic acid synthase that catalyzes the first step in heme production.

Identifier: DOID:0060063
Synonyms: ANH1; congenital sideroblastic anaemia; Erythroid 5-Aminolevulinate Synthase Deficiency; Hereditary Iron-Loading Anemia; hereditary sideroblastic anemia; sex-linked hypochromic sideroblastic anemia
Parent terms: is a hypochromic microcytic anemia; is a X-linked recessive disease; is a sideroblastic anemia
Evidence codes: ISO sequence orthology

Genes annotated directly (1):
- Alas2 (5'-aminolevulinate synthase 2): ISO from OMIM; ISO from ClinVar PMID:16343269; ISO from CTD PMID:18637800; 1 more | onset, ISO PMID:11110715; ISO PMID:7560104
